Organism: Xenopus laevis
Source: Gene Ontology annotations
Aspect: biological process
Evidence codes: ISS sequence or structural similarity

Genes annotated directly (1):
- bglap.S (bone gamma-carboxyglutamate protein S homeolog): acts upstream of or within, ISS

GO term: negative regulation of bone development
Any process that stops, prevents or reduces the frequency, rate or extent of bone development.
Identifier: GO:1903011
Synonyms: down regulation of bone development; down-regulation of bone development; downregulation of bone development
Parent terms: is a negative regulation of developmental process; is a negative regulation of multicellular organismal process; is a regulation of bone development
Regulates: negatively regulates bone development
